# Increased circulating beta-carotene concentration

Organism: Homo sapiens
Source: Human Phenotype Ontology gene annotations

The concentration of beta-carotene in the blood circulation is above the upper limit of normal.

Genes with this phenotype in their diseases (1):
- BCO1 (beta-carotene oxygenase 1): hereditary hypercarotenemia and vitamin A deficiency (OMIM:115300, 1/1)

Identifier: HP:0430074
Parent terms: is a Abnormal circulating beta-carotene concentration
